# collagen type IX trimer

Organism: Gallus gallus
Source: Gene Ontology annotations
Aspect: cellular component
Evidence codes: IBA biological aspect of ancestor; IEA electronic annotation; NAS non-traceable author statement

A collagen heterotrimer containing type IX alpha chains in alpha1(IX)alpha2(IX)alpha3(IX) trimers; type IX collagen triple helices associate to form a structure that links glycosaminoglycans to type II collagen fibrils.

Genes annotated directly (4):
- COL9A3 (collagen type IX alpha 3 chain): part of, NAS PMID:27897211; IBA
- LOC416696 (collagen, type VII, alpha 1-like): part of, IBA
- COL9A1 (collagen type IX alpha 1 chain): part of, NAS PMID:27897211; IEA; IBA
- COL9A2 (collagen type IX alpha 2 chain): part of, NAS PMID:27897211; IBA

Identifier: GO:0005594
Parent terms: is a FACIT collagen trimer
